Organism: Sus scrofa
Source: Gene Ontology annotations
Aspect: biological process
Evidence codes: IEA electronic annotation

Genes annotated directly: involved in, IEA (6):
- RNF135 (ring finger protein 135)
- TRIM32 (tripartite motif containing 32)
- TRIM6 (tripartite motif containing 6)
- UBE2C (ubiquitin conjugating enzyme E2 C)
- UBE2K (ubiquitin conjugating enzyme E2 K)
- UBE2S (ubiquitin conjugating enzyme E2 S)

GO term: free ubiquitin chain polymerization
The process of creating free ubiquitin chains, compounds composed of a large number of ubiquitin monomers. These chains are not conjugated to a protein.
Identifier: GO:0010994
Parent terms: is a protein polymerization; part of ubiquitin recycling
